# LOC148413

Organism: Homo sapiens
Source: miEAA, NPInter mature

microRNAs (31):
hsa-miR-103a-2-5p hsa-miR-125a-3p hsa-miR-135b-5p hsa-miR-149-3p hsa-miR-152-3p hsa-miR-15b-5p hsa-miR-16-1-3p hsa-miR-193b-3p hsa-miR-195-3p hsa-miR-199a-5p hsa-miR-199b-5p hsa-miR-217-5p hsa-miR-29a-5p hsa-miR-29b-2-5p hsa-miR-3064-3p hsa-miR-31-5p hsa-miR-3129-5p hsa-miR-328-3p hsa-miR-378a-5p hsa-miR-378b hsa-miR-378c hsa-miR-378d hsa-miR-378e hsa-miR-378f hsa-miR-378h
hsa-miR-378i hsa-miR-422a hsa-miR-424-5p hsa-miR-497-3p hsa-miR-503-3p hsa-miR-6504-3p
